Phenotype: resistance to chemicals: increased (cicloheximide)
Species: Nakaseomyces glabratus CBS 138
Database: Candida Genome Database phenotype annotations
Parent terms: is a resistance to chemicals: increased

Genes whose perturbation gives this phenotype (1):
- RPL28 (60S ribosomal protein uL15): reduction of function, haploid, classical genetics PMID:37358297
